Leukemia_Xu05_61genes
Homo sapiens, GeneSigDB

Table 2. Examples of genes modulated by ATRA and ATRA plus NSC682994 NOTE: Of 1 179 ATRA modulated genes  302 were potentiated by NSC682994. Among these 302 genes  163 were up-regulated and 139 were down-regulated. Examples of genes up-regulated and down-regulated by ATRA alone  with NSC having no potentiating effect  are given in groups A and C; examples of genes that are up-regulated or down-regulated by ATRA with further enhancement of either effect due to addition of NSC are given in groups B and D. Bar graphs on the right were made based on the average of gene expression patterns. The numerical value shown in y axis of each diagram is logarithm of ratio with base 2 (i.e.  log 2 1/1 = 0 means no change  1 means ?2-fold  and ?1 means ?2-fold).

Tissue: Leukemia
Study organism: Human
Platform: affy_U133A
Source paper: PMID 16140955, Table21

Genes (58):
- EIF4EBP1 (eukaryotic translation initiation factor 4E binding protein 1)
- RUVBL1 (RuvB like AAA ATPase 1)
- IFITM1 (interferon induced transmembrane protein 1)
- ITGA6 (integrin subunit alpha 6)
- BIRC2 (baculoviral IAP repeat containing 2)
- GAS7 (growth arrest specific 7)
- EIF3B (eukaryotic translation initiation factor 3 subunit B)
- AGO1 (argonaute RISC component 1)
- NR2F2 (nuclear receptor subfamily 2 group F member 2)
- FUBP3 (far upstream element binding protein 3)
- DDX10 (DEAD-box helicase 10)
- RUVBL2 (RuvB like AAA ATPase 2)
- RABGGTB (Rab geranylgeranyltransferase subunit beta)
- LAMP2 (lysosome associated membrane protein 2)
- MOK (MOK protein kinase)
- PGD (phosphogluconate dehydrogenase)
- EIF4E (eukaryotic translation initiation factor 4E)
- UBE3A (ubiquitin protein ligase E3A)
- COL9A2 (collagen type IX alpha 2 chain)
- GARS1 (glycyl-tRNA synthetase 1)
- ABCE1 (ATP binding cassette subfamily E member 1)
- NMI (N-myc and STAT interactor)
- GRB10 (growth factor receptor bound protein 10)
- ANXA8L1 (annexin A8 like 1)
- ALAS1 (5'-aminolevulinate synthase 1)
- ECI2 (enoyl-CoA delta isomerase 2)
- WIPF1 (WAS/WASL interacting protein family member 1)
- TNFSF10 (TNF superfamily member 10)
- WAS (WASP actin nucleation promoting factor)
- ELF4 (E74 like ETS transcription factor 4)
- RAP2A (RAP2A, member of RAS oncogene family)
- PPM1G (protein phosphatase, Mg2+/Mn2+ dependent 1G)
- ANXA2 (annexin A2)
- CDKN2C (cyclin dependent kinase inhibitor 2C)
- ADD3 (adducin 3)
- PIM1 (Pim-1 proto-oncogene, serine/threonine kinase)
- STK10 (serine/threonine kinase 10)
- MAD1L1 (mitotic arrest deficient 1 like 1)
- STAT1 (signal transducer and activator of transcription 1)
- CXCL8 (C-X-C motif chemokine ligand 8)
- ICAM3 (intercellular adhesion molecule 3)
- PPP3CA (protein phosphatase 3 catalytic subunit alpha)
- NAE1 (NEDD8 activating enzyme E1 subunit 1)
- ITM2B (integral membrane protein 2B)
- TPM4 (tropomyosin 4)
- MYH9 (myosin heavy chain 9)
- REL (REL proto-oncogene, NF-kB subunit)
- HDAC1 (histone deacetylase 1)
- PSMB9 (proteasome 20S subunit beta 9)
- NTHL1 (nth like DNA glycosylase 1)
- MYC (MYC proto-oncogene, bHLH transcription factor)
- PRMT1 (protein arginine methyltransferase 1)
- GSTP1 (glutathione S-transferase pi 1)
- RCBTB2 (RCC1 and BTB domain containing protein 2)
- ANXA1 (annexin A1)
- EIF3C (eukaryotic translation initiation factor 3 subunit C)
- CD53 (CD53 molecule)
- DEFA1 (defensin alpha 1)
